# positive regulation of phosphorylation (GO:0042327)

Organism: Caenorhabditis elegans
Source: WormEnrichr library GO Biological Process GeneRIF
Set type: genes linked to the term through PubMed papers that mention both

Genes (12):
age-1, cdk-1, cdk-9, daf-16, dkf-1, egg-4, egg-5, jnk-1, lgl-1, lin-1, mbk-2, pph-6
